Organism: Homo sapiens
Source: MSigDB 2026.2.Hs, GO biological process

Members (16):
- ABAT (4-aminobutyrate aminotransferase)
- BEST1 (bestrophin 1)
- GABBR1 (gamma-aminobutyric acid type B receptor subunit 1)
- NHERF1 (NHERF family PDZ scaffold protein 1)
- NTSR1 (neurotensin receptor 1)
- PNOC (prepronociceptin)
- SLC32A1 (solute carrier family 32 member 1)
- SLC36A1 (solute carrier family 36 member 1)
- SLC36A2 (solute carrier family 36 member 2)
- SLC6A1 (solute carrier family 6 member 1)
- SLC6A11 (solute carrier family 6 member 11)
- SLC6A12 (solute carrier family 6 member 12)
- SLC6A13 (solute carrier family 6 member 13)
- SLC6A6 (solute carrier family 6 member 6)
- SLC6A8 (solute carrier family 6 member 8)
- SLC7A14 (solute carrier family 7 member 14)

Gene set: GOBP_GAMMA_AMINOBUTYRIC_ACID_TRANSPORT
gamma-aminobutyric acid transport
Exact source: GO:0015812
